Disease: Complement component 3 deficiency
Species: Homo sapiens
Database: Orphanet rare diseases and associated genes
Description: Complement component 3 deficiency is a rare, genetic, primary immunodeficiency characterized by susceptibility to infection (mainly by gram negative bacteria) due to extremely low C3 plasma levels. Patients typically present recurrent episodes of sinusitis, tonsillitis, and/or otitis, as well as upper and lower respiratory tract infections (including pneumonia) and skin infections, such as erythema multiforme. Autoimmune disease resembling systemic lupus erythematosus and mesangiocapillary or membranoproliferative glomerulonephritis may develop, resulting in renal failure.
Identifier: ORPHA:280133
Parent terms: is a Immunodeficiency due to a complement cascade component deficiency

Associated genes (1):
- C3 (complement C3): disease-causing germline mutation(s) (loss of function), PMID:15781264
